regulation of dendrite morphogenesis (GO:0048814)
Drosophila melanogaster, FlyEnrichr library GO Biological Process GeneRIF

Set type: genes linked to the term through PubMed papers that mention both

Genes (22):
chinmo, ct, DAAM, Dscam1, EcR, fra, Galphaq, Khc, kn, mir-9a, mnb, net, pav, Piezo, pum, Rab5, Sema1a, shep, shi, stan, TrpA1, wg
